# cerebral atherosclerosis

Organism: Danio rerio
Source: Alliance of Genome Resources disease annotations
Evidence codes: IEA electronic annotation

An atherosclerosis of the cerebral vasculature.

Associated genes (2):
- kalrna (kalirin RhoGEF kinase a): implicated via orthology, IEA based on KALRN (Hsa)
- kalrnb (kalirin RhoGEF kinase b): implicated via orthology, IEA based on KALRN (Hsa)

Identifier: DOID:12720
Synonyms: cerebral atheroscleroses
Parent terms: is a atherosclerosis
